Organism: Homo sapiens
Source: Harmonizome dataset GO Biological Process Annotations 2023
Set type: biological process
Association: gene-biological process associations from curated gene annotations
Measurement: association by literature curation

Genes (19):
RPL5, DCUN1D2, DCUN1D3, DCUN1D1, DCUN1D5, DCUN1D4, HIF1A, COPS2, COPS6, COPS5, RPL11, COPS7A, GPS1, COPS7B, COPS9, EPAS1, COPS3, COPS8, COPS4

Set: regulation of protein neddylation
Link: http://amigo.geneontology.org/amigo/term/GO_2000434
